Organism: Homo sapiens
Source: miEAA, miRPathDB GO Biological process mature

microRNAs (33):
hsa-miR-548i, hsa-miR-548d-5p, hsa-miR-148a-3p, hsa-miR-186-5p, hsa-miR-101-3p, hsa-miR-1-3p, hsa-miR-548w, hsa-miR-548as-5p, hsa-miR-548j-5p, hsa-miR-559, hsa-miR-210-3p, hsa-miR-221-3p, hsa-miR-548h-5p, hsa-miR-548b-5p, hsa-miR-548ap-5p, hsa-miR-548ar-5p, hsa-miR-21-5p, hsa-miR-215-5p, hsa-miR-548ab, hsa-miR-548ak, hsa-miR-892a, hsa-miR-548ad-5p, hsa-miR-548y, hsa-miR-548c-5p, hsa-miR-548ay-5p,
hsa-miR-548ae-5p, hsa-miR-548aq-5p, hsa-miR-192-5p, hsa-miR-548bb-5p, hsa-miR-548a-5p, hsa-miR-548o-5p, hsa-miR-548am-5p, hsa-miR-548au-5p

microRNA set: attachment of spindle microtubules to kinetochore
